# CDP-diacylglycerol-glycerol-3-phosphate 3-phosphatidyltransferase activity

Organism: Nakaseomyces glabratus CBS 138
Source: Gene Ontology annotations
Aspect: molecular function
Evidence codes: IEA electronic annotation; IGI genetic interaction; IMP mutant phenotype

Catalysis of the reaction: sn-glycerol 3-phosphate + CDP-diacylglycerol = 3-(3-sn-phosphatidyl)-sn-glycerol 1-phosphate + CMP + H+.

Genes annotated directly (1):
- PGS1 (CDP-diacylglycerol--glycerol-3-phosphate 3-phosphatidyltransferase): enables, IMP PMID:18343926; IGI with SGD:S000000510 PMID:18343926; IEA

Identifier: GO:0008444
Parent terms: is a CDP-alcohol phosphatidyltransferase activity
